GO term: sulfotransferase activity
Species: Rattus norvegicus
Database: Gene Ontology annotations
Description: Catalysis of the transfer of a sulfate group from 3'-phosphoadenosine 5'-phosphosulfate to the hydroxyl group of an acceptor, producing the sulfated derivative and 3'-phosphoadenosine 5'-phosphate.
Identifier: GO:0008146
Synonyms: sulphotransferase activity
Parent terms: is a transferase activity, transferring sulphur-containing groups
Child terms with annotated genes: N-acetylglucosamine 6-O-sulfotransferase activity (6); alcohol sulfotransferase activity (11); aryl sulfotransferase activity (10); estrone sulfotransferase activity (1); protein-tyrosine sulfotransferase activity (2); HNK-1 sulfotransferase activity (1); bile-salt sulfotransferase activity (3); flavonol 3-sulfotransferase activity (2); steroid sulfotransferase activity (4); N-acetylgalactosamine 4-sulfate 6-O-sulfotransferase activity (2); galactose 3-O-sulfotransferase activity (4); proteoglycan sulfotransferase activity (26)
Aspect: molecular function
Evidence codes: IBA biological aspect of ancestor; IDA direct assay; IEA electronic annotation; ISO sequence orthology; ISS sequence or structural similarity

Genes annotated directly (7):
- Chst11 (carbohydrate sulfotransferase 11): enables, IEA; IBA; ISO
- Sult2a1 (sulfotransferase family 2A member 1): enables, IDA PMID:11533040; IDA PMID:16099924; IEA; IBA; 1 more
- Sult4a1 (sulfotransferase family 4A, member 1): enables, IEA; IBA; ISO
- Chst10 (carbohydrate sulfotransferase 10): enables, IDA PMID:23723439; IEA; IBA; ISO
- Sult2b1 (sulfotransferase family 2B member 1): enables, IEA; IBA; ISO
- Sult1a1 (sulfotransferase family 1A member 1): enables, IDA PMID:1513323; IEA; ISO
- Wscd1 (WSC domain sialate O sulfotransferase 1): enables, IEA; ISS; ISO

Genes annotated directly: enables, IEA (23):
- Hs3st4 (heparan sulfate-glucosamine 3-sulfotransferase 4)
- Chst7 (carbohydrate sulfotransferase 7)
- Sult1c3 (sulfotransferase family 1C member 3)
- Hs6st1 (heparan sulfate 6-O-sulfotransferase 1)
- Chst15 (carbohydrate sulfotransferase 15)
- Hs3st5 (heparan sulfate-glucosamine 3-sulfotransferase 5)
- Hs2st1 (heparan sulfate 2-O-sulfotransferase 1)
- Hs3st3a1 (heparan sulfate-glucosamine 3-sulfotransferase 3A1)
- LOC120093086 (sulfotransferase 1C2-like)
- Hs3st3b1 (heparan sulfate-glucosamine 3-sulfotransferase 3B1)
- Sult1c2 (sulfotransferase family 1C member 2)
- Sult1d1 (sulfotransferase family 1D, member 1)
- Dsel (dermatan sulfate epimerase-like)
- Hs3st2 (heparan sulfate-glucosamine 3-sulfotransferase 2)
- Chst4 (carbohydrate sulfotransferase 4)
- Chst3 (carbohydrate sulfotransferase 3)
- Hs3st6 (heparan sulfate-glucosamine 3-sulfotransferase 6)
- LOC100360574 (alcohol sulfotransferase-like)
- Hs6st3 (heparan sulfate 6-O-sulfotransferase 3)
- Hs3st1 (heparan sulfate-glucosamine 3-sulfotransferase 1)
- LOC120094625 (uncharacterized LOC120094625)
- Chst6 (carbohydrate sulfotransferase 6)
- Hs6st2 (heparan sulfate 6-O-sulfotransferase 2)

Genes annotated directly: enables, IEA; ISO (14):
- Chst1 (carbohydrate sulfotransferase 1)
- Chst2 (carbohydrate sulfotransferase 2)
- Chst8 (carbohydrate sulfotransferase 8)
- LOC134480322 (sulfotransferase 1C2A-like)
- LOC134480324 (sulfotransferase 1C2A-like)
- Ndst1 (N-deacetylase and N-sulfotransferase 1)
- Ndst2 (N-deacetylase and N-sulfotransferase 2)
- Ndst3 (N-deacetylase and N-sulfotransferase 3)
- Ndst4 (N-deacetylase and N-sulfotransferase 4)
- Sult1b1 (sulfotransferase family 1B member 1)
- Sult1c2a (sulfotransferase family 1C member 2A)
- Sult1c2al1 (sulfotransferase family 1C member 2A like 1)
- Sult1e1 (sulfotransferase family 1E member 1)
- Wscd2 (WSC domain sialate O sulfotransferase 2)

Genes annotated directly: enables, IEA; IBA (12):
LOC120099768 Chst12 Ust Chst9 Sult6b2 LOC134485278 Sult2a2 Sult6b1 Sult2a6 Sult5a1 Chst13 Chst14

Further genes annotated to more specific terms (6):
- Gal3st1 (galactose-3-O-sulfotransferase 1)
- Gal3st2 (galactose-3-O-sulfotransferase 2)
- Gal3st3 (galactose-3-O-sulfotransferase 3)
- Gal3st4 (galactose-3-O-sulfotransferase 4)
- Tpst1 (tyrosylprotein sulfotransferase 1)
- Tpst2 (tyrosylprotein sulfotransferase 2)
